threonine aldolase activity
Candida albicans SC5314, Gene Ontology annotations

Catalysis of the reaction: L-threonine = glycine + acetaldehyde.

Identifier: GO:0004793
Synonyms: L-threonine aldolase activity
Parent terms: is a aldehyde-lyase activity
Child terms with annotated genes: L-allo-threonine aldolase activity (2)
Aspect: molecular function
Evidence codes: IMP mutant phenotype; ISS sequence or structural similarity

Genes annotated directly (2):
- CAALFM_CR04880WA (threonine aldolase): enables, IMP PMID:19289605
- GLY1 (Gly1p): enables, IMP PMID:10641038; ISS PMID:10641038
